# Red blood cell (erythrocyte), Peripheral blood

Organism: Homo sapiens
Source: CellMarker 2.0
Tissue: Peripheral blood
Condition: normal

Marker genes (2):
- HBA1 (hemoglobin subunit alpha 1): experiment (PMID 33363531)
- HBB (hemoglobin subunit beta): experiment (PMID 34385315, 34702946, 35095917)

Cell Ontology: CL:0000232
Papers: Single Cell Transcriptomics Implicate Novel Monocyte and T Cell Immune Dysregulation in Sarcoidosis. Frontiers in immunology 2020 (PMID 33363531) | Effects of sex and aging on the immune cell landscape as assessed by single-cell transcriptomic analysis. Proceedings of the National Academy of Sciences of the United States of America 2021 (PMID 34385315) | Mesenchymal stem cell treatment improves outcome of COVID-19 patients via multiple immunomodulatory mechanisms. Cell research 2021 (PMID 34702946) | The Transient IFN Response and the Delay of Adaptive Immunity Feature the Severity of COVID-22. Frontiers in immunology 2022 (PMID 35095917)
